Brugada syndrome 9
Drosophila melanogaster, Alliance of Genome Resources disease annotations

A Brugada syndrome that has material basis in heterozygous mutation in the KCND3 gene on chromosome 1p13.

Identifier: DOID:0110226
Synonyms: BRGDA9
Parent terms: is a Brugada syndrome; is a autosomal dominant disease
Evidence codes: IEA electronic annotation

Associated genes (1):
- Shal (Shaker cognate l): implicated via orthology, IEA based on KCND3 (Hsa)
